gastrointestinal system disease
Xenopus laevis, Alliance of Genome Resources disease annotations

A disease of anatomical entity that is located in the gastrointestinal tract.

Identifier: DOID:77
Synonyms: alimentary system disease; Cholera Infantum; digestive system disease; digestive system diseases; digestive system disorder; Functional Gastrointestinal Disorder
Parent terms: is a disease of anatomical entity
Child terms with annotated genes: autoimmune disease of gastrointestinal tract (139); autosomal recessive cutis laxa type IC (1); diarrhea (39); gastroenteritis (167); pancreas disease (664); hepatobiliary disease (1108); mouth disease (560); intestinal disease (1028); appendix disease (2); esophageal disease (275); stomach disease (401); Gastrointestinal Motility Disorders (14); Digestive System Abnormalities (116); Digestive System Neoplasms (1498); Peritoneal Diseases (17); Gastrointestinal Neoplasms (1335); Digestive System Fistula (6); Gastrointestinal defects and immunodeficiency syndrome (2)
Further genes annotated only to more specific terms: 2400
Evidence codes: IEA electronic annotation

Associated genes (46):
- serpine1.L (serpin peptidase inhibitor, clade E (nexin, plasminogen activator inhibitor type 1), member 1 L homeolog): marker via orthology, IEA based on SERPINE1 (Hsa)
- bmp4.L (bone morphogenetic protein 4 L homeolog): marker via orthology, IEA based on BMP4 (Hsa)
- gli2.L (GLI family zinc finger 2 L homeolog): marker via orthology, IEA based on GLI2 (Hsa)
- runx3.S (RUNX family transcription factor 3 S homeolog): implicated via orthology, IEA based on RUNX3 (Hsa)
- ercc1.L (excision repair cross-complementation group 1 L homeolog): marker via orthology, IEA based on ERCC1 (Hsa)
- igf2.S (insulin like growth factor 2 S homeolog): marker via orthology, IEA based on IGF2 (Hsa)
- gli2.S (GLI family zinc finger 2 S homeolog): marker via orthology, IEA based on GLI2 (Hsa)
- hdac8.L (histone deacetylase 8 L homeolog): marker via orthology, IEA based on HDAC8 (Hsa)
- cftr.L (cystic fibrosis transmembrane conductance regulator L homeolog): implicated via orthology, IEA based on CFTR (Hsa)
- slc26a9.S (solute carrier family 26 (anion exchanger), member 9 S homeolog): implicated via orthology, IEA based on SLC26A9 (Hsa)
- kit.L (KIT proto-oncogene receptor tyrosine kinase L homeolog): implicated via orthology, IEA based on KIT (Hsa)
- msh6.L (mutS homolog 6 L homeolog): implicated via orthology, IEA based on MSH6 (Hsa)
- slc6a14.L (solute carrier family 6 member 14, gene 1 L homeolog): implicated via orthology, IEA based on SLC6A14 (Hsa)
- tf.L (transferrin L homeolog): implicated via orthology, IEA based on TF (Hsa)
- apc.S (adenomatous polyposis coli S homeolog): implicated via orthology, IEA based on APC (Hsa)
- cyp1a1.L (cytochrome P450 family 1 subfamily A member 1 L homeolog): implicated via orthology, IEA based on CYP1A1 (Hsa)
- kit.S (KIT proto-oncogene receptor tyrosine kinase S homeolog): implicated via orthology, IEA based on KIT (Hsa)
- cxcr4.L (C-X-C motif chemokine receptor 4 L homeolog): implicated via orthology, IEA based on CXCR4 (Hsa)
- vcam1.L (vascular cell adhesion molecule 1 L homeolog): implicated via orthology, IEA based on VCAM1 (Hsa)
- runx3.L (RUNX family transcription factor 3 L homeolog): implicated via orthology, IEA based on RUNX3 (Hsa)
- slco1b3.L (solute carrier organic anion transporter family member 1B3 L homeolog): marker via orthology, IEA based on SLCO1B3 (Hsa)
- tf.S (transferrin S homeolog): implicated via orthology, IEA based on TF (Hsa)
- npsr1.L (neuropeptide S receptor 1 L homeolog): implicated via orthology, IEA based on NPSR1 (Hsa)
- msh3.L (mutS homolog 3 L homeolog): implicated via orthology, IEA based on MSH3 (Hsa)
- slc11a1.L (solute carrier family 11 member 1 L homeolog): implicated via orthology, IEA based on SLC11A1 (Hsa)
- slc26a9.L (solute carrier family 26 (anion exchanger), member 9 L homeolog): implicated via orthology, IEA based on SLC26A9 (Hsa)
- cxcr4.S (C-X-C motif chemokine receptor 4 S homeolog): implicated via orthology, IEA based on CXCR4 (Hsa)
- igf2.L (insulin like growth factor 2 L homeolog): marker via orthology, IEA based on IGF2 (Hsa)
- slco1b3.S (solute carrier organic anion transporter family member 1B3 S homeolog): marker via orthology, IEA based on SLCO1B3 (Hsa)
- shh.S (sonic hedgehog S homeolog): implicated via orthology, IEA based on SHH (Hsa) | marker via orthology, IEA based on SHH (Hsa)
- slc9a3.L (solute carrier family 9 member A3 L homeolog): implicated via orthology, IEA based on SLC9A3 (Hsa)
- serpine1.S (serpin peptidase inhibitor, clade E (nexin, plasminogen activator inhibitor type 1), member 1 S homeolog): marker via orthology, IEA based on SERPINE1 (Hsa)
- mecp2.S (methyl-CpG binding protein 2 S homeolog): implicated via orthology, IEA based on MECP2 (Hsa)
- serpinc1.L (serpin peptidase inhibitor, clade C (antithrombin), member 1 L homeolog): implicated via orthology, IEA based on SERPINC1 (Hsa)
- apc.L (adenomatous polyposis coli L homeolog): implicated via orthology, IEA based on APC (Hsa)
- cyp1a1.S (cytochrome P450 family 1 subfamily A member 1 S homeolog): implicated via orthology, IEA based on CYP1A1 (Hsa)
- mecp2.L (methyl-CpG binding protein 2 L homeolog): implicated via orthology, IEA based on MECP2 (Hsa)
- cd44.L (CD44 molecule (IN blood group) L homeolog): marker via orthology, IEA based on CD44 (Hsa)
- bmp4.S (bone morphogenetic protein 4 S homeolog): marker via orthology, IEA based on BMP4 (Hsa)
- serpinc1.S (serpin peptidase inhibitor, clade C (antithrombin), member 1 S homeolog): implicated via orthology, IEA based on SERPINC1 (Hsa)
- slc6a14.2.L (solute carrier family 6 member 14, gene 2 L homeolog): implicated via orthology, IEA based on SLC6A14 (Hsa)
- pla2g4a.L (phospholipase A2 group IVA L homeolog): implicated via orthology, IEA based on PLA2G4A (Hsa)
- shh.L (sonic hedgehog L homeolog): marker via orthology, IEA based on SHH (Hsa) | implicated via orthology, IEA based on SHH (Hsa)
- cftr.S (cystic fibrosis transmembrane conductance regulator S homeolog): implicated via orthology, IEA based on CFTR (Hsa)
- vcam1.S (vascular cell adhesion molecule 1 S homeolog): implicated via orthology, IEA based on VCAM1 (Hsa)
- cd44.S (CD44 molecule (IN blood group) S homeolog): marker via orthology, IEA based on CD44 (Hsa)
